Gene list: protease binding (GO:0002020)
Species: Drosophila melanogaster
Database: FlyEnrichr library GO Molecular Function 2018
Set type: genes annotated to a Gene Ontology molecular function

Genes (11):
ago, Brca2, CG11970, CG6923, Diap1, Diap2, eIF3m, gzl, Myc, sip3, Timp
